# Cushing Syndrome

Organism: Homo sapiens
Source: Harmonizome dataset DisGeNET Gene-Disease Associations
Set type: disease
Association: gene-disease associations curated from genetic association studies
Measurement: genetic association by data aggregation from genome-wide association and other genetic association studies

Genes (121):
ACAT1 ACE ACP5 ADRA2A AGRP AGT AGTR1 AGTR2 AKR1B1 APRT ARMC5 ATR AVP BCOR BDNF BEST1 BGLAP BRD2 C1QL1 CACNA1D CAMP CCDC6 CDH23 CETP CGA
CGB3 CGB5 CGB8 COASY COX8A CPA1 CRH CTNNB1 CXCL8 CYB5A CYBB CYP11B1 CYP11B2 CYP17A1 CYP3A4 CYP4F3 DMD DRD2 DST E2F1 F12 F2 F5 FASN FBXO32
FDX1 FDXR FH FKBP5 FOLH1 FOXO3 GABRA6 GBA3 GH1 GHRL GHSR GIP GIPR GNAS GSTA1 HDAC9 HSD11B1 HSD11B2 HTR4 IGF1 IGF1R IGF2 IL18 IL6 IRF6
KCNJ5 KRT20 KRT5 LEP LGR6 LHCGR MC2R MEN1 MFAP1 NDRG2 NR3C1 NR3C2 PDE11A PDE8B PECAM1 PHLDA2 PMPCA POMC POR PPARG PRKACA PRKACB PRKAR1A PRL REN
RET SCARB1 SERPINA1 SERPINA3 SERPINA6 SLC12A3 SLC25A19 SLC8A1 SMUG1 SOST SST STAR SULT2A1 TP53 TSC22D3 TWIST1 TXN TXNIP USP8 UTS2 VWF

Link: https://www.disgenet.org/browser/0/1/0/C0010481
